# triacylglycerol lipase activity

Organism: Xenopus laevis
Source: Gene Ontology annotations
Aspect: molecular function
Evidence codes: IEA electronic annotation

Catalysis of the reaction: a triacylglycerol + H2O = a diacylglycerol + a fatty acid + H+.

Genes annotated directly: enables, IEA (16):
aadac.S, cel.2.L, cel.2.S, cel.L, cel.S, daglb.L, daglb.S, lipc.S, lipg.S, pnliprp1.S, pnliprp2.L, pnpla1.S, pnpla2.L, pnpla2.S, pnpla3.L, pnpla4.L

Further genes annotated to more specific terms (2):
lpl.L lpl.S

Identifier: GO:0004806
Synonyms: TAG activity; triglyceride lipase activity
Parent terms: is a lipase activity; is a carboxylic ester hydrolase activity
Child terms with annotated genes: lipoprotein lipase activity (3)
